# polycystic liver disease 4

Organism: Xenopus laevis
Source: Alliance of Genome Resources disease annotations
Evidence codes: IEA electronic annotation

A liver disease characterized by adult-onset of liver cysts arising from the bile duct epithelium that has material basis in heterozygous mutation in the LRP5 gene on chromosome 11q13.

Associated genes (1):
- lrp5.L (LDL receptor related protein 5 L homeolog): implicated via orthology, IEA based on LRP5 (Hsa)

Identifier: DOID:0060977
Synonyms: PCLD4; polycystic liver disease 4 with or without kidney cysts
Parent terms: is a polycystic liver disease
